Brown-Sequard syndrome
Homo sapiens, Enrichr library Rare Diseases AutoRIF ARCHS4 Predictions

Set type: genes associated with a disease
Resource: https://amp.pharm.mssm.edu/geneshot/

Genes (200):
A1CF, A2M, ABCB11, ABCB4, ABCG8, ACSM5, ACTN1, ADD1, ADH1A, ADH1B, ADH4, ADH6, AFM, AGT, AGXT, AKR1C4, ALB, ALDH4A1, AMBP, ANG, ANGPTL3, AOX1, APCS, APLP2, APOA5,
APOC1, APOC2, APOC4-APOC2, APOH, ARG1, ARHGEF10L, ARHGEF11, ASGR1, ASGR2, ATRN, BAAT, BHMT2, C1R, C1RL, C1S, C3, C3P1, C4A, C4B, C4BPA, C8A, C8B, C9, CDC42BPB, CFB,
CFH, CFHR2, CFHR3, CFHR4, CFHR5, CFI, CHPF2, COL18A1, CP, CPB2, CYP2C8, CYP2C9, CYP2D6, CYP2E1, CYP4A11, DPYS, EPAS1, EPHX1, F11, F13B, F2, F5, F7, F9, FGA,
FGB, FGG, FGL1, FNDC3B, FTCD, FURIN, G6PC1, GAA, GCKR, GJB1, GLUD1, GNAI2, GYS2, H6PD, HAL, HAO1, HAO2, HDLBP, HGD, HGFAC, HP, HPD, HPN, HPR, HPX,
HSD17B6, IGF2R, IL13RA1, INHBC, ISY1-RAB43, ITIH1, ITIH2, ITIH3, ITIH4, KHNYN, KNG1, LAMB2, LAMC1, LAMP1, LASP1, LRG1, LRP1, LRP10, MAT1A, MBL2, MGAT1, MINK1, MST1, MST1P2, MTND4P20,
MYH9, NACC2, NDST1, NFE2L1, NID1, NOMO1, NOMO2, NUCB1, ORM1, ORM2, PAH, PC, PLEKHM2, PLG, PLGLB2, PLOD1, PLXND1, PON1, POR, PPP6R2, PROC, PRODH2, PXDC1, RP4-608O15.3, RP5-966M1.6,
RRBP1, RXRA, SAA4, SDF4, SEC16B, SEC61A1, SERPINA1, SERPINA11, SERPINA3, SERPINA4, SERPINA5, SERPINA7, SERPINC1, SERPIND1, SERPINF2, SH3PXD2A, SIRPA, SLC12A4, SLC22A1, SLC22A7, SLC25A47, SLC2A2, SLC38A3, SLC39A14, SLCO1B1,
SLCO2B1, SNX33, SPTBN1, TAOK2, TAT, TBC1D2B, TDO2, TF, TFE3, TGFBR2, TGOLN2, TJP2, TLN1, TMBIM1, TMEM127, TMEM63B, TNS3, UGT1A4, UGT2B10, UGT2B4, UGT2B7, UROC1, VTN, ZC3H7B, ZDHHC5
